Organism: Rattus norvegicus
Source: Gene Ontology annotations
Aspect: molecular function
Evidence codes: IBA biological aspect of ancestor; IEA electronic annotation; ISO sequence orthology

Genes annotated directly (2):
- Abcb9 (ATP binding cassette subfamily B member 9): enables, IEA; IBA; ISO
- Tap2 (transporter 2, ATP binding cassette subfamily B member): enables, IEA; IBA

Further genes annotated to more specific terms (1):
Tap1

GO term: ABC-type peptide transporter activity
Catalysis of the reaction: ATP + H2O + peptide(in) = ADP + phosphate + peptide(out). Peptides exported include alpha-hemolysin, cyclolysin, colicin V and siderophores from Gram-negative bacteria, and bacteriocin, subtilin, competence factor and pediocin from Gram-positive bacteria.
Identifier: GO:0015440
Synonyms: peptide ABC transporter
Parent terms: is a ABC-type transporter activity; is a peptide transmembrane transporter activity
Child terms with annotated genes: ABC-type peptide antigen transporter activity (2)
